Organism: Homo sapiens
Source: ChEA3 tissue library, other lower GI
Content: genes co-expressed with the factor in samples of this tissue

Co-expressed genes (300):
RP11-474D14.2, TAF1B, THAP6, SEPTIN14, CCDC66, FGFBP3, ZNF763, AC074141.3, ZBED8, SLC22A16, AC079753.4, ERMARD, HAUS3, ORC2, ZNF257, C5orf24, CCNT2, ATG4C, ZNF626, ICA1L, PCDHB4, AACSP1, ZNF253, CTD-2561J22.2, DCAF4L1,
LRRC34, RP5-966M1.7, CEP57L1, AC007000.10, MTMR7, MRE11, EFCAB7, SNRNP48, TAS2R20, NAA16, ZNF431, DTWD2, SOCS4, TTC3P1, ZNF397, EMC2, GTPBP10, ZNF107, DPY19L2P1, ALKBH8, PDE6C, TRNT1, GOLGA6L7, PIGW, SYCP2,
ST8SIA5, ZNF197, SCAF11, PRIMPOL, CEP83, ZNF826P, METTL14, XPA, RP3-468K18.6, RP13-210D15.8, BNIP3P17, LIPI, DHX36, RP11-382D8.3, DCAF17, ZNF658B, AC008914.1, TMEM68, ALG6, PIAS2, GCFC2, CCDC121, AL356053.1, IFT80, STAM2,
TRIM60P18, ZC3HAV1L, CATSPERE, ZNF682, FBXO33, SNTB2, ZNF177, SLC68A2P, CTD-2623N2.3, ODR4, ZNF572, ZNF326, ZNF569, NOXRED1, MFSD8, RP11-192M23.1, CBR4, TIGD7, CTAGE7P, TIAL1, PRKAA2, FERRY3, ERGIC2, BTBD8, ZNF470,
SUV39H2, ZNF37BP, RP11-678L1.1, FBXO45, TDRD6, ZMYM5, SANBR, RFTN2, AEBP2, EEF1AKMT3, FOXD4L5, SYNCRIP, RP11-397J20.1, RP3-382I10.7, ZFYVE16, CARNMT1, RP11-278C7.1, ZNF726, TAF13, DENND6A, DPY19L1P1, ERI1, EIF4E, ARL13A, PRPF38A,
OMA1, ARL14EP, ETAA1, RP11-110I1.5, ZNF558, TLCD4-RWDD3, ZNF287, VN1R83P, KLHDC1, RP11-724O16.1, CTD-2062F14.2, RP11-517P14.7, MTBP, RFX3, ZNF268, OSTCP1, TGDS, SFPQ, EIF4EP1, PRPF40A, FGFR1OP2, RP4-800G7.3, ZNF117, CARF, MTRF1,
ZNF816, AC069282.6, RP11-611L7.2, CLK4, CCDC83, AC008746.5, TAS2R14, ZNF350, CEP97, RP11-562I5.1, RP11-258C19.4, TRIM23, THOC1, ZNF816-ZNF321P, CTC-493P15.2, THOC2, CDH12P2, RUFY3, BNIP3P26, CHORDC1, CCDC82, BNIP3P39, EFCAB13, PTCD2, ZNF195,
RP11-30L15.4, CCDC117, BCO2, GPALPP1, CTA-246H3.11, RP11-814E24.3, CNTN3, KRABD5, ZNF432, EED, PMS1, CUL5, ZNF781, LRRC39, ZNF180, ZNF615, FAM76B, ZNF614, RP11-255H23.5, ZNF833P, ZNF510, ACSBG2, TTC14, KCNG3, ZFP2,
CHIC1, SPIN3, RP11-562I5.2, MRPL42, CENPI, ZNF641, RBAK, NXT2, GLMN, ZNF680, RP11-526D8.11, CPEB1, CALM2P2, RP11-586E1.1, NMD3P1, YWHAZP4, OTUD6B, CRIPT, RP11-210N13.1, RP11-242D8.2, NDUFAF6, POLR3G, RP11-573M3.3, ARID4B, DDX6,
ENPP5, TAF1A, ANKRD49, ZNF230, ANGEL2, UBE2W, ELOCP19, GTF2H2C_2, RP11-64D22.1, RWDD4, ZNF285, ZBTB26, BCLAF1, CTD-2248H3.1, TRPC1, ASB4, ZNF878, PAWR, ZNF441, AMMECR1, BTF3L4, CNOT7, INSL4, U2SURP, TRIM13,
PTGES3P2, TUBE1, MSANTD3-TMEFF1, ZNF17, MFAP3L, ERVFRD-3, RP11-326C3.16, PNISR, ZNF25, ALG10B, ZRANB2, ZNF730, ZKSCAN1, CTDSPL2, MIER1, MAK, SLC39A10, SNAPC3, APPL1, B3GALNT1, VN1R81P, CERT1, PAIP1P1, ZNF443, TMEM267,
PHF6, GTF2A1, RAB6C-AS1, RP11-536L3.4, UBE2K, HMGB1, COX18, ZNF709, RP11-686D22.3, RP11-458F8.1, ASB14, KLHL7, PABPC5, ZBTB6, ZCCHC4, FUT9, KLHL28, GXYLT1, LONRF1, ZNF670, ZFP30, PRPF39, RANP4, CTD-3105H18.4, RP11-478C6.6

Transcription factor: ZNF630 (zinc finger protein 630)
